# vacuolar transmembrane transport

Organism: Drosophila melanogaster
Source: Gene Ontology annotations
Aspect: biological process
Evidence codes: IBA biological aspect of ancestor

The process in which a solute is transported from one side of the vacuolar membrane to the other.

Genes annotated directly (1):
- Ctns (Cystinosin): involved in, IBA

Identifier: GO:0034486
Synonyms: vacuolar membrane transport
Parent terms: is a transmembrane transport
Child terms with annotated genes: amino acid transmembrane export from vacuole (1); transmembrane transport from lysosomal lumen to cytosol (1)
